# AMPKa2 (protein kinase AMP-activated catalytic subunit alpha 2)

Organism: Homo sapiens
Source: KEA3, NetworKIN library
Content: substrates predicted by NetworKIN

Predicted substrates (89):
RPS6 STK11 FNIP1 PNPLA2 TBC1D4 NOS2 NOS1 HNF4A GBF1 SIRT1 CPT1A GYS2 PCK1 SETD2 MTOR EIF2S1 PARP1 NR0B2 PRKAR2A PTPN1 PRKAB2 CASP3 IRS2 BCL2L1 FOXO3
PRKAB1 SLC2A2 APPL1 NOS3 PPARGC1A CREB1 PTEN EEF2 PRKAA2 PPARA FOXO1 HMGCR KCNK3 PFKFB3 SIRT2 IRS1 GYS1 ACACB ACACA SLC2A4 HIF1A GHRL CAMKK2 PCK2 LNPK
LIPE BCL2 TRIP6 NEDD4L RELA EIF4EBP1 HMOX1 BCL2L11 RIPK2 CFTR TBC1D1 UBASH3B SCD CRTC2 STAT3 RPS6KB1 MLXIPL STRADA MEF2D PFKFB2 SIK2 GOT2 RPTOR TSC2 STRADB
CCND2 PRKAG1 FASN UCP1 STBD1 PRDM2 PRKAG2 CTNNB1 EEF2K PTGS2 TP53 SLC12A1 BECN1 TSC1
